Compound: ML168
Species: Homo sapiens
Database: Probes & Drugs

Targets (10):
- AMPC: biochemical pActivity 6.2
- HSD17B10 (hydroxysteroid 17-beta dehydrogenase 10): biochemical pActivity 4.45
- HTT (huntingtin): biochemical pActivity 5.1; cellular pActivity 4.5
- LMNA (lamin A/C): biochemical pActivity 4.7
- PIP4K2C (phosphatidylinositol-5-phosphate 4-kinase type 2 gamma): biochemical pActivity 5.45
- POLB (DNA polymerase beta): biochemical pActivity 4.55
- RORC (RAR related orphan receptor C): biochemical pActivity 4.95
- SMN1 (survival of motor neuron 1, telomeric): biochemical pActivity 5.25
- TP53 (tumor protein p53): biochemical pActivity 4.5
- TSHR (thyroid stimulating hormone receptor): biochemical pActivity 4.5
